Pathway: Triosephosphate Isomerase Deficiency
Species: Mus musculus
Database: PathWhiz, Enrichment Map gene sets
Identifier: PW000539
Note: members projected from human orthologs

Genes (21):
- Pcx (pyruvate carboxylase)
- Galm (galactose mutarotase)
- Hk2 (hexokinase 2)
- Ldha (lactate dehydrogenase A)
- Tpi1 (triosephosphate isomerase 1)
- Mdh2 (malate dehydrogenase 2, NAD (mitochondrial))
- Mpc1 (mitochondrial pyruvate carrier 1)
- Gpi1 (glucose-6-phosphate isomerase 1)
- Eno1b (enolase 1B, retrotransposed)
- Fbp1 (fructose bisphosphatase 1)
- Slc25a11 (solute carrier family 25 (mitochondrial carrier oxoglutarate carrier), member 11)
- Pank1 (pantothenate kinase 1)
- Slc2a2 (solute carrier family 2 (facilitated glucose transporter), member 2)
- Pgam1 (phosphoglycerate mutase 1)
- Bpgm (2,3-bisphosphoglycerate mutase)
- Pgam2 (phosphoglycerate mutase 2)
- Slc37a4 (solute carrier family 37 (glucose-6-phosphate transporter), member 4)
- G6pc1 (glucose-6-phosphatase catalytic subunit 1)
- Pgm1 (phosphoglucomutase 1)
- Aldoa (aldolase A, fructose-bisphosphate)
- Pck1 (phosphoenolpyruvate carboxykinase 1, cytosolic)
